Transcription factor: FOSL2 (FOS like 2, AP-1 transcription factor subunit)
Species: Homo sapiens
Database: ChEA3, ReMap ChIP-seq library
Content: genes near the strongest ChIP-seq peaks of the factor, merged over experiments

Putative targets (1454):
MALAT1, CIRBP, MIDN, MIR21, RNU6-450P, MAFK, UBC, MIR5188, DUSP1, MIR23A, MIR27A, MIR24-2, CIRBP-AS1, SERPINE1, TNFRSF1A, ATP5F1D, RN7SL391P, MIR6775, ANXA2, NANOS3, CD151, AHNAK, RNU6-927P, POLR2L, TSPAN4,
CBARP, TRIM7, FAM174C, EPHA2, CRACR2B, KRT7, LINC01962, HES7, TRNP1, LAMA5, ALOXE3, ZMYND8, KLF6, TRIM41, LINC00963, MIR4638, TNS3, CYP24A1, KRT7-AS, MIR4492, LINC00592, LINC02874, TM4SF1, TM4SF1-AS1, KRT86,
ZFP36, MIR6747, MIR4530, PLEKHG6, PNPLA2, UPK2, ENO1-AS1, ENO1, BCL9L, TENT5B, TMEM184A, LINC01303, PLD1, ETS2, PLEKHG2, MIR6883, CAPN2, KRT18, RN7SKP239, POLD4, CLCF1, LINC00677, RHOF, KRT8, NEAT1,
S100A10, TNFAIP2, ACTN4, IER3, ID1, DLGAP1-AS2, LINC01089, RNU6-304P, IER3-AS1, FLOT1, RNU6-384P, PARD6B, RN7SL353P, SETD1B, IRF2BP2, MIR612, AP1S1, CLDN6, THOC6, LAMA5-AS1, MIR3193, HCFC1R1, SOCS3, TNFRSF12A, ZFP36L1,
EEF1G, USP3, IGFBP4, FOSB, MIR6728, EXOC3L4, ATXN1, MIR6088, HM13-AS1, ERRFI1, SCYL1, MIR661, ZBTB7B, RN7SL688P, DPM2, BHLHE40-AS1, LTBR, CLDN9, MIR4653, LINC00324, BCL3, LENEP, DVL2, ABCC3, SNORA52,
BHLHE40, SLC7A5, ERCC1, KRT80, PER1, PFN1, MIR1208, MGAT4B, ENO3, MIR3189, AURKB, SQSTM1, CSNK1D, PHF23, MIR324, LINC01348, SMAD3, PIDD1, FOSL1, RPLP2, HMGN4, LINC00184, FLAD1, MIR181C, SULT2B1,
EFNA2, MIR181D, EFNA1, GPRC5A, DLG4, MIR29B1, CTSB, GABARAP, MIR6787, PIP5KL1, DLGAP1-AS1, RNU7-195P, GDF15, CSRNP1, TUBB, RPS21, NPB, TLCD1, EEIG1, MIR29A, CCDC85B, IKBKG, MIR4258, RNU6-993P, RN7SL236P,
NEK8, CKS1B, SHC1, SLC50A1, AMPD3, SCNN1A, ALYREF, FIBP, MED29, EID3, SLC16A3, ANAPC11, PAF1, SNORD4B, ACADVL, SNORD42A, CCDC9, ERF, LRRC25, MDC1, LINC01970, SNORD4A, BAG3, IER2, SLC25A11,
STX10, LTBP3, PTPRH, PPM1N, NIBAN2, VGF, RNF167, BBC3, SMG9, GPX4, ADM, SCARB1, CARHSP1, RARA, PCYT2, NDUFS8, SNORD42B, LINC01714, MIR8085, BORCS6, PDLIM2, CALM2, CXXC5-AS1, SACK1C, PHLDA2,
LIF-AS1, PRPSAP1, WBP2, CUEDC1, RPL23A, PTOV1-AS2, GSK3A, MIR7113, MIR6076, SPAG7, RNU6-1248P, MIR1229, CIC, LINC02288, H4C8, SEPTIN9, TRAF4, RNF224, DIPK1B, CYSRT1, PGS1, KCNN4, INTS1, MIR4691, LRRC45,
VAMP2, PPP1R14B, ZNRD2-DT, ZNRD2, SMAD7, RAB34, LINC01270, JUP, ACBD4, SLC34A3, HCG20, PLCD3, SLC2A1-DT, DHRS3, RNF208, SLC2A1, DPM3, ARHGDIA, CENPX, BICDL2, POLR2E, CXXC5, TMEM212, RARA-AS1, ELP5,
YWHAG, FAM89B, HM13, MLPH, FKBP2, RIN1, MYOF, G6PD, SIRT7, RNU1-7P, TGFBI, MIR3190, RNU6-15P, ECH1, ZDHHC7, PLCB3, MIR6864, PSMG3-AS1, ZNF512B, RTN2, RNU1-133P, FAAP100, ATP8B1, STK40, C8orf58,
CTDNEP1, PIM3, SNORA17A, MIR6865, CAV1, SLC38A2, ANKRD40, MIR4648, NRSN2, BRMS1, FTL, RN7SL619P, MIR6822, NRSN2-AS1, GSN-AS1, MAFG, BCAR1, LINC01556, MILIP, UCKL1, MIR4749, IRF2BPL, TRIM47, B4GAT1, TCIRG1,
MIR6821, MIR4470, MIR6732, ASPH, TBC1D17, ITGA3, MIR4758, EHBP1L1, SNHG7, SIVA1, NFIL3, NR1D1, IL1R1, ZC3H12A, SNORD96A, MIR1293, ENTPD8, LITATS1, RHOD, HS1BP3-IT1, PSMG3, F2RL1, VASP, SPHK1, CLU,
TUBB4B, LTBP2, DDX47, MRPL12, PNKP, UCKL1-AS1, S100A2, AKT1S1, LTC4S, SLC16A5, RNASE11, LASP1, ITGB6, SACK1C-AS1, CTSW, NEK6, EIF6, MIR6730, P3H4, HSPB1, FKBP10, RNASE4, TNS4, ANG, HDAC5,
SNX27, NQO2, HEXIM1, LINC01011, SNORD95, LINC00862, UQCRHL, TPM1, LIF, TMEM86B, TRIB3, SLC25A22, DUSP5, CCDC57, UNC13D, HNRNPL, MAP3K14, ARHGEF19-AS1, OR6S1, FOSL2, ABHD2, JADE2, MIR6786, C11orf68, ADRM1,
SNORD83B, ARMC7, PTOV1-AS1, DRAP1, ZFP36L2, MIR6843, RNU6-20P, SLC25A10, LINC02004, S100A3, S100A4, SNORD83A, MNT, TMEM107, PYGO2, GP1BA, PDZD7, SFXN3, INF2, IER5L, MARCHF10, GLRX5, PANO1, TPM1-AS, DMPK,
RN7SKP198, SCARNA13, CDKN1A, H3C2, MIR6784, LINC01126, P4HB, ADSS1, TNFRSF6B, VEGFB, PKM, LINC00111, MIR6804, RN7SL541P, PTOV1, SBF2, AMIGO2, SDC4, H4C2, H2AC4, MIR3128, LDLR, SNORD118, SLC1A5, PLAU,
PCED1B, CCAR2, TGFBR2, ZNF213-AS1, PANDAR, MIR554, KIAA0513, VEZF1, SNHG10, MIR7114, WDR81, TCF7L2, MIR22HG, NOXA1, SAMD10, LINC01843, EXD3, GADD45B, METRN, FAM3A, BFSP1, GPR137, MCL1, MPG, HES1,
RNU6-1324P, RHBDF1, S100A5, CEBPB, MIR22, MIR6886, LINC00235, RAC3, CAPN15, ZNF526, ODAD1, RN7SL636P, ARHGAP12, DEDD2, TSKU, ANXA1, HEXB, MIR33B, DSTN, EMP3, ATN1, CDC42BPG, ITGB1-DT, CEBPB-AS1, ST6GALNAC4,
BAX, MIR6777, PITPNM2-AS1, CAMK2G, C12orf57, MIR4740, ABCC2, MIR4505, RNU7-1, RNA5SP44, MIR4710, MIR548C, ENC1, LRP11, INAFM1, GADD45A, ZC3H4, BAHCC1, ADAMTSL4-AS1, IL11, PROCA1, IER5, SAE1, LBHD2, MIR6753,
LINC02205, ZNHIT2, MIR4284, GSG1, PRPF6, MVP, COL7A1, LINC01273, LINC01173, SNORD43, SCAF1, RRAS, S100A6, SLC67A1-AS, ITGB1, OR1F1, MYH9, LINC01447, DOCK5, DNMBP, ALDH3B1, ZNF217, PPP1R13L, MIR6835, RN7SL706P,
ARL16, GLIS2, KDM6B, POLR1G, ACTG1, PIEZO1, MYADM, FBXL16, RNU7-11P, ANTKMT, LINC01910, JUNB, TLCD2, MCFD2, RN7SL600P, SOX12, LINC01271, MIR647, KLF9, ABTB2, LBX2-AS1, DNAJC4, TUFT1, PTPN6, HCG11,
PAGR1, MYEOV, LINC01629, IL6R-AS1, RNU7-124P, VPS9D1-AS1, LBX2, FSCN2, HGS, TUT1, BCL10, PHPT1, MIR5684, MIR3148, AJM1, GARIN5B, MRPL49, ZSWIM6, ZNF276, CIMIP2A, ACTB, FLNB, FAU, RNU6-1093P, RN7SL398P,
STX1A, RPL3, PRICKLE2-AS3, MAMDC4, CD248, RNU6-131P, TIMP2, EFEMP2, HMGA1, RN7SKP150, RN7SL473P, SPATA2L, VPS9D1, ID3, GASAL1, RN7SL66P, LRP1, MIR1914, RNU6ATAC18P, NDOR1, TMEM203, MIR6811, DPP9, PC, ZGPAT,
HEXIM2, SEMA4A, C11orf86, TM7SF2, EHD1, BDKRB1, MIR4444-1, CTDSP1, TBX2, RHOB, HNRNPA3, ARFRP1, MIR26B, MMP24OS, RACK1, ENO2, LINC01554, MIR5587, RPS16, SIX5, IL6R, ITPRIPL2, MT2A, PRRT2, RNU6-456P,
PTMA, TMEM88, UPP1, SLC5A11, H4C1, GRB7, C19orf33, SUPT5H, GLS, CAVIN1, H2BC3, RNU6-1238P, BSG, AFF1, GAPLINC, LINC01460, SERPINA3, TGM2, LMCD1, MIR3188, LINC02453, PROC, SEMA3B-AS1, TUBA4A, TNRC18,
SEMA3B, VIM, DNAJB2, TMEM190, ZNF213, NT5C, CREB3L4, MIR6737, LSM4, TPRN, CDC42EP4, TUBB3, PTK2, LINC00322, SLC39A1, MIEN1, JUND, MROH6, TMSB4X, H3C3, DM1-AS, SREBF1, CDT1, HAPSTR1, COX6B2,
MMP25, MIR1288, AP2S1, DMWD, MIR4750, SNORA73B, CCN1, SYNJ2-IT1, AHNAK2, SYT5, C9orf50, ANKMY1, H3C1, VIM-AS1, SHISA4, PPP1R3C, RNPEPL1, CCDC33, CXCR5, MIR1244-1, LINC02869, PHLDA3, PTP4A2, MFSD1, EPCAM,
MIR614, PPP1R35, CYC1, CYB5D1, LINC02015, SMIM29, LINC02875, TBX2-AS1, MIR192, CLBA1, STAT6, MIR499A, ADAM9, RN7SKP119, SNORA73A, TM2D2, SLC67A1, SLC20A1, PCGF1, MIR194-2, NAPRT, CCDC142, RARRES1, TTC31, DDAH1,
KYAT1, BMP1, MIR193A, LRRC8A, TMEM245, RN7SL215P, TRPT1, NAIF1, RN7SKP69, SLC25A25, RAP2B, ATG16L2, TKT, UCN2, MIR6872, MIR7155, CCDC88B, SNORD49A, SNORD65, SNORD49B, RPEL1, B4GALT5, EDF1, RNA5SP443, SNHG29,
RNU6-742P, HAGHL, CCDC78, ABLIM1, ETV4, MIR711, MAZ, PRR7-AS1, ABHD4, NUDT22, MIR6827, SSBP4, TFAP4, PLEC, MRPS10, SELPLG, STARD10, RN7SL190P, SNHG3, DCXR, ARAP1, RCC1, LFNG, PFKFB4, RNU6-968P,
AKR1B10, MDC1-AS1, BCL2L12, LINC00479, CLDN7, SNORD60, BCL2L10, FAM174B, IRF3, SCN1B, LSM10, SNHG19, TIGD5, RIN2, MRPS23, AQP3, TRAF7, C11orf91, AKIRIN2, LZTS2, RNU6-471P, EPAS1, MIR4728, RNU7-97P, CARD10,
HPCAL1, LINC00112, FHOD1, SH3RF1, ELF3-AS1, RHBDF2, MIR3074, ABALON, HCN2, RNU6ATAC7P, LMNA, STPG3, EEF1D, SEMA3C, RPL23, METTL27, MIR4292, HROB, PRR7, STK11, MIR194-2HG, ADRA1B, UNC93B1, PADI3, CRTC2,
UACA, RN7SL237P, MIR6751, LINC02012, ZNF775, EDN1, CREB3L1, MC1R, EDN2, MIR27B, CDC42EP1, MIR4314, LINC02099, HSD17B1, DKK3, RNU6-502P, ENTPD2, LINC00589, MIR23B, LINC00973, TSEN34, LINC02489, RNU6-758P, MBOAT7, SPC24,
JTB, MIR7845, NAGLU, NSMCE1, ALOX12B, LIVAR, H1-1, MDS2, LAPTM4A, RASSF3, ESYT1, ZC3H10, MICAL2, HPN, SNORA21, FTH1, CEP295NL, ROCK2, CLIC1, TPCN1, DRC10, MSH5, WDR24, MLXIP, MRPL53,
MSH5-SAPCD1, CARD19, EMD, NSMF, HSP90AB1, MTUS1, SDC1, SYS1, RPS9, MEX3A, MIR6802, KLF7, TTYH3, TFPI, GPAA1, PLEKHH3, LINC02324, PTPRK, MYPN, VDAC2, RPL41, CCDC80, DBN1, CEACAM16, MIR3176,
SNORA14A, ATP9A, LINC02547, MAF1, S100A16, DEAF1, FLNA, TRIP10, TRIM55, MXRA7, RPL10, SBNO2, PRDX2, RIN3, TRIM27, FARP1-AS1, GREP1, NFKBIA, BCL2L1, KCMF1, MSL1, PGPEP1, CEND1, MIR4783, GPR108,
LYPLA2, RECQL5, TSPAN15, LSMEM2, LINC01754, SAP30BP, CTNNAL1, TRIB1, NDST1-AS1, AMN1, RN7SL466P, PBXIP1, NDST1, SCARA3, CAPN10-DT, CAPN10, MEF2D, CD7, UBE2H, PRCD, DAD1, RALB, LGALS1, SBK3, LINC01775,
AAK1, CD109, DUSP28, COL1A1, ZNF771, NUAK1, SERTAD1, MIR6847, ZNF34, HJV, NTMT1, PXN, RN7SL513P, CA9, SNORA70, MIR6791, SNORA21B, KMT5C, SAPCD2, REPIN1, STRA6, ARHGEF39, KRT19, SYVN1, STPG3-AS1,
ZCWPW1, LGI3, IMP3, MIR4692, MAP3K2, SNX33, PRMT1, DDB2, LINC01909, PYCR1, TMEM238, SOCS5, SH3RF2, PSAP, RNU6-961P, RN7SL22P, SFTPC, PPP4C, MEPCE, SLC9A5, SYS1-DBNDD2, SPSB2, RDH5, MYL6B, TLX2,
EXOSC4, STC2, RN7SL395P, RN7SKP133, AXL, ELF3, ALDOA, SERTAD3, KYNU, JMJD8, EGLN3-AS1, RNY4P36, RN7SL140P, MOGS, MIR6850, MIR7109, LINC01132, RPL28, CCND1, PIM1, C5AR1, NAT16, MIR145, MAT2A, CPA5,
ATF4, MIR6838, RPL8, KIF3C, SLC39A14, CDCA4, GGCX, VAMP8, APRT, GAPDH, ASB6, NAV2-AS3, PRKCG, MYC, VAMP5, TCEA2, LINC01730, GALE, DDAH2, TMEM91, LINC00189, MIR760, SOX18, BACH1, LINC00886,
TPM2, ANO6, OR2V2, PPP1R15B, KRT15, VXN, GTPBP1, BCAR3, DAPK3, TM4SF18, RNU6-925P, SEPTIN1, LRRC23, LINC02130, CCDC183-AS1, SAT1, PEDS1, LINC02280, MIR3194, RN7SKP193, PEDS1-UBE2V1, RABL6, SERPINB6, C1orf220, ELK3,
RN7SL356P, SPSB1, TAS1R3, ETFB, ARL6IP5, PLA2G6, PFAS, MIR2117HG, MANCR, MIR2117, IQCJ-SCHIP1-AS1, H1-2, TRIM56, MRPL24, MIR6750, MIR5581, TUBA4B, SFN, DYNC1H1, RNU6-406P, LINC01816, RN7SL126P, NOL12, SMIM14, LINC01655,
RPS6KA4, KPNA7, MIR222HG, ABLIM3, ATP1B1, TRAF2, NR1H3, SNORA28, CARINH, MIR3646, NELFB, CEP68, OSGIN2, CDK5, CTC1, MYL6, BCYRN1, MAFF, MIR3619, TILAM, CD63, ARID3A, ACP2, RHOC, ISG20L2,
PDLIM1, METTL25B, MIR4463, TUBG2, SLC4A2, RNU7-156P, RN7SL30P, CD99, IQCN, GUCA1B, COASY, TYMP, ZNRF3-AS1, ASIC3, PYGL, TEDC1, CASC11, TECR, RAB13, BAD, GSDMD, MIR3175, RTN4, LINC00880, MIR143,
NABP1, TRIM8, RN7SL385P, CRIP1, RAB30, WDR97, GSE1, CBLC, DCST2, JMJD6, UAP1L1, RAB30-DT, ITGA7, SCOC, PIP5K1A, METTL23, BLOC1S1, DCST1, MIR330, PFDN4, RNU6-403P, MAP7D1, GYS1, STUB1, PTPN14,
ANKRD2, INTS11, CPTP, VPS72, NPDC1, RNVU1-6, TNC, TGFB1, TBX6, TRAPPC3, S100A14, APOE, GLIS2-AS1, NRP2, RUVBL2, MIR6090, MIR4725, JOSD1, UQCRC1, AGPAT2, RNU6-157P, HMOX1, CIMAP1B, NAT9, HINT3,
MIR365B, STRN4, VTRNA1-2, POLM, MIR6815, SHARPIN, SPMIP3, SCO2, MCRIP2, SLC38A12, AHCY, TEKTIP1, TNFRSF10B, MIR6808, MIR4754, METTL26, CCDC106, DDX60L, RPS5, SLC29A2, LINC01719, RN7SL265P, LAMB3, OLMALINC, RN7SL734P,
CD9, C1QTNF6, SLC33A2, WFIKKN1, LINC00316, MIR4738, MIR4257, SERPINF2, DDIT4-AS1, TTC6, VAC14-AS1, UNK, PGAM2, LINC01819, ANXA5, TRIM65, MIR6772, USP36, CNTNAP1, DRAIC, WDR90, SLC11A1, RNU5F-1, TSC22D2, EML2-AS1,
RPS19BP1, FOXA1, CLDND2, MIR6823, UHRF1, ARRDC5, LINC01979, FKRP, FBXL18, RNU4-27P, DUSP12, VIL1, MIR6805, LEKR1, SBF2-AS1, MRFAP1L1, C22orf31, OSGIN1, ART4, CHD2, TMEM87B, PA2G4, PRDX5, TRMT112, S100P,
RHPN2, GLB1L, MIR4647, STK16, RNASEH2A, SYNJ2, MIR6803, APOC1, WBP1, TPI1, PYCR3, MT1E, ZNF517, ASXL1, WWC3, MIR6124, SLC35F6, CENPA, ANGPTL4, MISP, SNORD37, H3-3B, UBA3, ADGRG6, FN1,
TMEM105, SH3D19, SHISA5, MIR153-1, RN7SL277P, ZNF764, ITPKC, VTRNA1-1, NKILA, ISG20, NAB2, H2BC10, TCIM, TMPO, RAI1, IGFBP1, ANXA3, RPLP1, MATCAP1, PRCC, CCDC107, PMEPA1, CDC6, COQ8B, EIF5,
IFRD2, EEF1AKMT3, METTL1, PSD, ABT1, TMEM150B, PLEKHA2, NHSL3, TP53INP2, RNF225, MYADML2, CAPNS1, NHERF1, MIR3615, DRD4, BICDL3P, HSPG2, AGBL5-AS1, KAZALD1, TMEM80, LRP1-AS, MIR4289, CPNE7, UBALD2, MIR5088,
TMEM51-AS2, SLC6A3, MIR6513, IGFL2-AS1, FAM184A, RECQL4, PITHD1, LRRC14, NEMP1, CCR10, FBXL15, DDIT4, DYNLT4, SMOX, GIPC1, NBEAL2, YWHAQ, ADAMTSL4, RPL26L1, ELOA-AS1, RNU7-169P, MIR200CHG, BTBD19, PXN-AS1, CALML3-AS1,
DPP4, LINC02478, MIR6809, MRPL43, OST4, EMILIN1, RPLP0, PLAT, PRR15L, LINC02481, FIBCD1, ASPSCR1, MIR6727, KCTD14, ZNF837, RN7SL329P, MIR193B, TWNK, PTTG1IP, MIR6749, SNORA50C, METTL21A, RN7SKP226, GPN2, RNU5D-1,
RNU6-90P, COMTD1, MAP3K8, SBK2, S100A1, MIR365A, SNORD104, PKP1, CCDC97, TSFM, KHK, CD55, FLNB-AS1, CYP27B1, SNHG25, NOL3, SNHG16, LY6K, CFAP45, MIR4259, TMPO-AS1, LGALS4, SNORA80C, SNORD1C, ID2,
MLX, RNU6-481P, TSPAN5, MIR193BHG
